# Striatum, Brain

Organism: Mus musculus
Source: singleCellBase
Tissue: Brain

Markers, PMID 32650816 (1):
Rarb

Papers: DISC:a highly scalable and accurate inference of gene expression and structure for single-cell transcriptomes using semi-supervised deep learning
